Organism: Mus musculus (genes given as human orthologs)
Source: Harmonizome dataset Allen Brain Atlas Adult Mouse Brain Tissue Gene Expression Profiles
Set type: tissue
Association: gene-tissue associations by differential expression of gene across tissues
Measurement: gene expression by in situ hybridization

High expression (1061):
STOX1, ATP4B, WDFY4, GPHA2, MALL, LCOR, GPR183, BRD8, TERF2IP, IRGM, MRPL33, COQ5, OLA1, MAPRE3, NAIF1, SCN9A, MRFAP1, CDC34, MTDH, GP9, FAM90A1, WDR89, RPL7A, DDB2, PEX6,
RAB13, TIGD4, NSG1, BICDL1, KHK, HILPDA, ZNF329, ENGASE, DDIT4, HNRNPR, PPHLN1, TMEM184B, TTC9C, C2CD4A, RPL14, PRKAR1A, ZNF559-ZNF177, SNX8, SMURF1, RGS19, WDR5B, PRAF2, MSGN1, C12orf43, FCGBP,
CLN8, RPL35A, PAK2, PSPN, TSACC, DNAI7, ZMPSTE24, SLC9A6, APLP1, GNG3, GPAT4, ADGRE1, RSAD1, ZNF618, WDR72, MS4A6A, AMPH, MFAP1, PRSS35, SART3, AHSG, EIPR1, FBXO44, VILL, SNURF,
PARP16, PRKAB1, CNTNAP2, TSC22D1, DNAJC21, CSNK2B, SYT13, DOK4, KCNK18, KBTBD11, PCYT1B, GNA14, TAPBP, STOML2, VTA1, UTP6, MRPS21, CYTH1, MRPL30, HMGXB3, SGCB, ASB11, SAR1B, RBCK1, FASN,
SRMS, KCTD5, CADPS, CDC50A, ZP2, KCNA7, HSPA14, AXIN1, LIMK2, FSHB, NOP9, PGC, ZFP69, NTF4, FTO, SUMO1, ASPNAT, WNT10B, DMRTA1, SOX21, TRDN, SMG8, RBM38, DPP6, PCNX3,
LILRB4, PRRG1, ACTR1A, CCDC34, FLYWCH2, TRIM35, PAK4, MOSPD1, DHX37, PHKG1, LUM, DNAJB14, CD300LF, MARF1, TMEM252, SETD7, FOXR1, ASPHD2, MOB3C, METTL14, ANAPC2, PRRX2, LOC100505478, SLC9A8, TWNK,
NDRG4, EXOSC1, TUT1, RAP2C, GPR157, KRT4, ZNF362, LNPEP, IKBKB, IDH3G, RELB, KDM5D, SFRP2, OR4C3, ACBD3, CUEDC2, RIC8A, MYBL2, CHCHD2, THTPA, SCOC, NACA, NOL3, TUBA3E, SGF29,
TRIP4, FOXL1, C19orf53, ATP5PO, EIF4B, GABARAP, PSMD7, FGFR4, DPYSL4, TAPT1, CCNE2, RPL13A, ANKRD33, GPHB5, TMC3, TNNT2, ADCYAP1R1, CCR4, TMEM25, RPP14, GDI2, UTS2B, SMPX, SLC16A6, MANBAL,
ASIC5, PHLDA1, RBM4B, YIPF7, MAP7D1, PRUNE2, SYAP1, PAQR7, EVA1A, CCDC159, PLEKHS1, TRMT10A, ZNF358, OR2C1, IL10RA, FSIP2, ZDHHC21, AR, DBP, SLC38A1, SLC25A12, NDUFV2, NDUFV3, NRAP, APLNR,
EEF1E1, LYZL6, SLC20A1, LRSAM1, CTSB, ARL5A, ATOX1, KGD4, MRPS22, MRPS7, TBX15, DLX2, ARHGEF1, MAGED1, ANKIB1, AMDHD2, AKR1C3, SPRTN, ZNF2, RDH16, SYCN, PHOX2A, INPP5F, DAPL1, STAMBPL1,
UBE2N, MSMO1, NPAS4, HEBP2, OR13G1, HAND1, ETNK1, CAVIN1, APBB1, GRINA, TSC22D4, ZNF511, CENPF, WNT8B, NFE2L1, ARF4, NFX1, XIAP, TIRAP, MAPRE1, NRCAM, FRMD4B, SHH, MMP3, COL9A1,
TMCO5A, ACTG2, SIAH3, SMYD4, TTBK1, MMP9, COL14A1, MTF1, TMEM128, PPP2R3C, CMAS, STMN3, MOAP1, VWC2L, CYP1B1, AEN, DRG1, BBS7, TNFRSF1A, DDX60, TEX264, HELB, SPRYD3, SIGMAR1, HMX1,
AKAP11, LUC7L, BCL6B, DNAAF5, CCS, MYL6, VARS1, SAT2, SAMD3, CDC42BPB, ABTB2, IL18RAP, PPP1R27, PRELID3A, P2RY14, CHRNA7, KCNG1, HAL, NFE2L2, TNFSF14, SPACA4, CIAO2A, NR1H3, C1orf74, APOA1,
RPS11, KLF7, CMTM4, SHQ1, SETBP1, SLC35B3, HCRTR1, REEP4, LIMS1, BEST2, GTF3C5, NOD2, SLC15A5, ING1, KRT28, RTL8C, PARVB, DIPK1A, SNAPIN, AANAT, FBXO17, EDN3, ZNHIT1, CUL5, SPN,
PP2D1, GPN3, CRBN, REEP1, JUN, RIC3, STMN4, EI24, BEND5, EPB41L5, AVPI1, CMTM3, REEP6, BID, CRP, RCC1L, CRYGS, TAF1D, ARHGEF37, CPSF3, UTF1, SUCLG1, FAM149B1, PIP4P1, TFE3,
LSM3, ALMS1, PTOV1, BLTP3A, PILRB, KAT5, SYCP3, GSDMD, PDZK1IP1, SLC1A7, ODF2L, NAA60, DHX9, RASSF5, GFAP, GRAP2, CAPN3, MNS1, SLC35F6, SSC5D, ZZZ3, PAPOLA, ZIK1, WDR1, USP50,
SPMIP8, SLC25A36, UCP3, RNF181, H3C8, DCAF8, TAP1, ST8SIA1, DUS1L, PTER, CCDC83, AASS, NYAP1, THADA, SERF2, AGPAT4, NHP2, ZBTB18, NCAPD2, GGT6, LGALS9B, RPL5, PSMB1, HDLBP, CBY3,
CLEC11A, GUSB, PFDN2, PTCD2, TULP4, STRIP1, CNIH1, ERF, TMC1, KLC2, DPYSL2, ARHGAP21, SEMA4A, SLC33A2, NAF1, ETHE1, GHRH, TNNI3K, DHRS7, RFK, CDS2, LRP2, SLC18A1, SBNO2, PRPF18,
SURF1, HLA-A, RAB32, FARS2, ACRBP, EHMT2, TAS1R3, PITHD1, TRIM36, MBOAT1, CMC2, SLC6A14, OR4M1, VPS37A, MBP, DNMT3A, SEMA5B, MYB, ZNF654, MED18, ISG15, GSTM4, MYC, SMCO1, OR1D2,
ZNF208, DBH, CCDC70, VCPKMT, ATP6AP2, PLEKHG4, DNTTIP1, HSPB2, DAD1, FJX1, EFCAB11, CDCP2, TM9SF2, EXOSC2, RPS6KL1, NDUFV1, HERC6, USP15, PTGER4, DOCK8, COL2A1, VWA2, IL12RB1, TAS2R60, FSD1,
KRT13, FBRS, MAP2, KIF26B, C6orf136, LATS1, APLF, TMTC2, CIMIP2B, SVIP, COXFA4, JUNB, CETN3, CHRM2, C10orf62, TBC1D15, ELOF1, LSP1, THOC3, PRMT2IP, GJD2, HYCC2, FDPS, SECISBP2, NCOA7,
PIK3CG, HECTD2, TKFC, UBE2Q2, CALML5, IDS, C10orf71, MAP4K5, CCR6, ENKD1, CCT4, NFKBIE, CPLX1, TNFRSF21, MESP2, SLC27A4, TREML1, WDR27, CISD2, PIK3CA, TNNI3, PSMC1, TREX1, FPGS, NFAT5,
PSMD11, TATDN2, S100A10, KASH5, CD248, EPC1, RWDD2B, CFAP298, ELOC, MOSPD3, TMEM125, EDARADD, SUCLA2, WDR70, ANKLE1, PFKM, MRPS15, POU4F1, S100A14, TMPRSS5, TRAF3, ST8SIA4, ADAMTS17, CBX8, AKAP12,
TFB1M, SLC19A2, MCC, CASS4, ZSCAN29, PRSS42P, TNFRSF11B, SLC10A5, ADAM19, CCM2, MLXIPL, ATG14, TAS2R1, ANKAR, GSDME, UMODL1, METTL6, NDUFA12, DIO1, PCM1, CD151, DRC3, FKBP3, CDC50B, MEFV,
UBE3C, PSKH1, FNDC11, MAPK12, UQCRC1, NRG4, TIPRL, BCAS2, ATL2, RPL27A, FAM199X, HEATR6, MID1, PLG, SLC11A2, DDIT4L, ASB9, IL6R, TAL2, WSCD1, SPICE1, SSR2, SMO, DDX27, XPNPEP2,
KRT73, GRIN3B, BSCL2, SMIM14, ABCA7, AHNAK2, RABGAP1, SNX20, F2RL3, THOP1, COIL, MYO1G, PRELID3B, TIMM13, LRRIQ3, GABRG1, ANKRD13C, CBY2, TJP3, ZNF800, POLM, SLC12A8, SLC25A22, BORCS8, CPNE1,
MTHFD2, SYT15, PRRG4, CAV1, OMG, JAK3, VAC14, BIK, ATP5F1D, MORN5, OAZ2, BFAR, GPR84, SPATA16, WDR31, ATP5MJ, ZSWIM9, RPS24, GMFB, MYO1A, C19orf47, SLC60A2, GPX7, TSSK1B, APOA5,
HAX1, HOXC6, KLHL26, METAP1D, CREM, ZDHHC4, PRODH2, FANCE, SULT4A1, ALG9, ZFAND2B, DCP2, SPATA9, AGAP1, VPS35L, RAB21, BCAS3, RNF222, DHDDS, BOLA3, PURG, KRT25, ERBB2, SARNP, C16orf78,
TMUB1, FDFT1, NXNL2, PDE8A, RPS28, FAM171A2, HES7, SOD1, RPAP1, LRPPRC, PSMC2, GUCY2F, CASKIN2, CDC20, CLTA, NCKIPSD, FAM169A, EGFL6, AIRE, OCSTAMP, ADAMTSL4, DDR1, KMT2B, CHMP1A, ITGAX,
BCL2L1, VEPH1, MKNK2, BFSP1, PDGFB, RASSF7, CFAP74, RERE, HABP4, PSMC6, KIFC1, HAO1, HIKESHI, DKK4, STN1, FOXA3, MIA2, BBLN, HSPD1, CDX2, DUSP2, HDAC11, CYP2R1, SOX5, ZDHHC19,
CACUL1, TYMS, DDI2, TRIM28, RAPGEF1, PPL, SCAND1, TCHP, ZFP1, RTL1, AK3, ENOX2, TPH2, ACAT2, UBE4B, MSANTD3, RPS13, RND3, GTF3C6, DRAXIN, ABTB1, TUBA1B, THAP1, FAM163A, GLT1D1,
CYP2E1, DNAJC8, PLEKHB2, NOD1, WWP1, PHACTR3, ACR, PPP2CB, CCNO, GGT1, GORASP2, CCL21, STUB1, TM7SF2, HEXIM1, C8orf33, GOLT1B, RPS6KA6, POLR3E, MPC1, RHOJ, MRPL12, CBX2, COPS9, ZC2HC1B,
RGSL1, PLBD1, CYB5R1, SHE, UGGT1, GPR108, CREB3L3, NFXL1, BSG, ZBTB6, VEGFD, LAMTOR4, INTS9, ANKRD13D, ATP6V1F, SORD, TNFSF18, PIGF, ANGPTL6, PAX9, WDR18, UBASH3A, THRSP, CLU, GPT,
TAS2R38, AHCYL1, CRH, RPP30, HAUS2, PPP1R14B, SBK3, METTL24, SASS6, SPTLC1, CYP2U1, ZNF24, PUDP, SCFD1, EDEM1, OTOP1, USP5, CHPT1, RAB22A, CRYGB, STX8, FAM89A, P2RX4, S1PR4, IL4R,
CDK2AP1, SH3GLB2, GHSR, PIGX, APOBEC4, EIF6, NGDN, FMN1, FZD8, GBE1, HDAC3, ENDOD1, FANCA, REX1BD, CPXCR1, GBA1, LRIF1, POU4F3, TCF25, STPG3, TMEM150C, PYGO2, GIT1, SPDL1, SLC7A6,
WDR76, ARHGAP22, ACTBL2, ACLY, UFC1, GHITM, SLBP, CD164L2, PLEKHA1, WBP2NL, ASTE1, ITPKC, CYP24A1, ALKBH3, ARL6IP1, SNX17, HOXC11, SNRPN, RTKN, GAS1, SERINC3, IDNK, URB2, HOXC10, TOP2A,
SLC16A14, ANO2, CCNA1, GBX2, CNTN2, ZNG1A, TMA16, SLC44A3, PDK3, GCGR, SLC26A8, POU2F3, GFI1B, PAQR8, KCNA10, ESPL1, FRS3, STYXL1, HNRNPAB, CCT7, MAFG, GPR61, TARDBP, PELO, MCM5,
CAMK2D, ARHGDIG, ALG2, DCK, SPINT4, RPL19, MYLK4, ACCS, SLC25A11, MFSD6, ALDOA, PIGA, TNNT3, ELAPOR2, ATP1B3, RPRD2, BPIFC, PTTG1, SIRT5, SYCE2, PDGFA, TSEN34, PPARG, EGF, STX19,
SLC2A6, FNBP4, PLAAT5, TLR8, RPS23, GSTZ1, ARMCX2, APOBEC2, TUBG2, KNOP1, IL16, CCDC169-SOHLH2, DNAJB4, TMEM79, PSMD1, F11, SMIM12, VNN1, NDUFB3, KLK6, C1QL4, SERPING1, UPK2, MLC1, OAS3,
TPP1, RPL6, INSL5, FRG1, PRKD3, ATP4A, LPIN3, DET1, PRDX4, ABLIM2, KDM3B, ZC3H11D, ITGB4, YJU2B, GOLGA4, MMP19, CABP4, BICC1, GALNT4, HGS, FABP5, GFPT2, BRAF, IPO13, WNT2B,
FSTL1, KLHL24, TNNI1, KARS1, SMG9, RBP4, PBRM1, PI4K2B, CYP7A1, NAPRT, MS4A13, ATP6AP1, ARID3A, ASPDH, CIB3, FKTN, PYROXD1, SLC6A15, APOA4, TPCN2, CIDEB, FASTK, RAB44, GPX2, LMO2,
LRRC14, FAM89B, G0S2, TMEM37, TCIM, B4GALNT3, SYTL5, GARIN5B, LRRN4, FGL2, RSU1, SAMD15, LAMP1, IL17RC, LIPI, NUDCD3, TOR4A, SLC38A7, METTL18, PTPN22, CASP8AP2, HK2, TMEM143, CCNB2, ZBTB7C,
PSMC3, MRPS18B, KATNIP, ZNHIT2, NRBP1, ENTPD6, CACNG4, KCNQ2, RAP1GAP, OTOP3, ATP6V1E1

Low expression (536):
EFCAB5, PLAGL1, BMP2, CD300A, RD3, ANO1, PTHLH, CHRNA9, TRPV4, TRIL, OTUD6A, CSF2RA, TNFSF13, NR2F2, TSPAN15, SLC25A29, GATC, CYP21A2, HNRNPH3, ZSCAN5B, CCL24, IFITM5, CYP20A1, CTDSP2, SNX9,
BCAR3, AHCTF1, VTN, CLNK, STXBP4, CYP11A1, VCAM1, SLC10A2, CDON, TSKU, ARSI, HAS2, TMEM68, RDH10, CTSF, API5, ZDHHC7, TYROBP, FBXL14, PGPEP1, CD44, SLMAP, FGF14, SOSTDC1, ITGB8,
YPEL1, ITGAD, EIF2AK2, DEUP1, FAM20A, HMG20A, C1orf185, ASTL, TJP2, DIS3L2, CNOT3, RHPN1, THPO, ZNF664, FBXO4, GJC1, EVA1C, MEOX1, KCNF1, LTAP1, SELENOV, LZTR1, EPS8L2, APIP, RPL31,
SPINK1, GTSF1, FCSK, KCNJ9, CERT1, POLR2K, EDC4, SRSF6, IRF5, LRATD2, PNPLA1, ALX4, YWHAE, KAT14, SAXO5, CCIN, SOBP, CYP2C9, ACOX1, DPEP2, ITGA11, KDM5B, PPARA, SMAP2, FAM47A,
SDHC, PDSS1, LRRTM1, FUCA1, ITGB6, LOC81691, SFMBT1, CLP1, KLF4, RSBN1, DGAT2, DLL4, LAMB1, ZNF12, UGT1A1, RGL1, SPMAP1, LTBP1, CABIN1, BPTF, DNTT, ZFP64, ITPRIPL2, ZP1, DUSP23,
NCDN, RANGAP1, ATP6V0A2, ZMYND8, UBXN10, CAV2, SH2B1, CDK2AP2, TMEM108, BGN, SLC27A1, WNT3A, NYAP2, SETDB1, SRFBP1, SAP30BP, WFIKKN2, COMMD4, MED1, MAP10, DUSP3, ZNF91, STK17B, MED17, ID1,
LARS1, GPT2, IL38, USH2A, NUP210, EFCAB6, SMOX, ACO1, TEX38, YTHDF3, SLC71A2, DNER, ZNF76, HACL2, PCDHA6, OVGP1, UGT2A1, ERO1A, CCT2, ACSBG1, KRABD3, HES2, ANGPTL7, SKAP2, PRKG1,
SLC15A1, SAMSN1, SOS1, VWDE, BCL9, SLC6A20, ANKK1, ZNF428, MBIP, POMK, TAFA3, NOP2, DCTN6, NCAM2, SLC2A12, C7orf25, AK1, SORBS2, TRAF3IP2, TOP2B, NOTCH4, PSAP, ARCN1, ZNF239, RP1L1,
CACNG1, CCDC17, CA5A, FKRP, GNG5, SLC6A16, TVP23B, SCIN, CXCL14, YEATS4, CDK2, CYBA, ITGAM, SNX15, OR56A3, WHR1, PMVK, ARK2N, CHST11, CIRSR, KRT40, FAAP100, PPM1B, ZKSCAN2, MYT1L,
GIPR, KIF22, ATP6V1B2, UQCC4, LACC1, SAP130, ARHGEF7, QRFPR, VEGFA, SELPLG, NUCKS1, TUBGCP5, UCN, VGLL2, NDEL1, ARFGAP2, NUDT16L1, EPHA6, UBTD2, ARMC10, PDX1, HGF, ATAT1, VWA3A, BHLHE40,
STOX2, NEMP2, MYADML2, ZFP36L1, PRDM1, DTNB, CCNYL1, BNC1, SLC46A2, C16orf90, TTC5, PKDREJ, LAPTM5, SON, MALT1, INTS14, ZNF648, ZNF688, FGF2, NOB1, ZNF416, SLC39A7, NINJ2, EFS, SORL1,
UGT2A2, PUS7, MEIOC, SLC60A1, MAPK8IP2, IL1RN, HSH2D, CHRNB2, ZNF280B, ZHX2, RBM17, SLC17A9, PTPRC, COPG1, BTG4, DNAJC4, EPOR, INPP1, RTTN, KYNU, SPAG5, CACFD1, ESAM, ASRGL1, EIF2B1,
CBFA2T2, GUCY1A1, PSD2, SCAF11, DCTN1, ZNF43, CUL1, HNRNPK, KDM6B, PPP3CB, SETD4, RNASE13, ADGRL3, ADARB2, AKT2, RPP25L, AMHR2, TIAM1, CNOT9, UGT1A4, CKAP4, GTPBP1, RGS13, NDFIP1, UTP11,
P2RX1, CRYZL1, SH3GL3, TOX, TNRC6B, MDH1, NOXA1, THRAP3, DUSP29, TTC23L, INA, SETD2, PPP1R7, OR10W1, RAB5A, NUBP1, MAT2B, LSM11, FGFR3, NTAN1, COQ9, SOX8, PTK2, TRMT2A, PDHA1,
KIRREL3, ATP13A1, GNL1, DOCK4, PCMTD2, SYNGR2, POLE, CCNT1, P2RX7, CSTF3, DSG1, EFCAB9, RTN4, WNT2, TECRL, MPV17L2, EMP1, RPGR, DNM1, PITPNM2, ABHD13, AP3M1, SLC35A4, TIAL1, IFT38,
ITGAV, C9orf152, NPHS2, HDAC4, NDRG3, DGKZ, RHOH, MAN1A2, IL20RB, SVEP1, ITGB2, DOC2A, TMEM138, ELK3, NAA35, RARG, CEMIP, FUNDC2, RUMY1, SIK2, SHC2, ALX3, FYCO1, BEST1, UNC80,
PPT1, SLF2, LPP, USP7, WDR17, DLST, ATP5PD, CLIP2, PIK3R5, TBC1D20, TAFA2, DCBLD2, GPBP1, DNAI4, ARV1, CTBP1, RETREG2, FKBP15, TTYH1, IFITM3, BST1, MAPK8IP1, IL10, RIBC2, DCLRE1C,
ZBTB22, MMP14, POMGNT1, NWD1, PDE5A, ARGLU1, NKTR, CNEP1R1, LIN37, ZEB2, MAFF, AGGF1, DHRS4, PDCD4, MDM4, RANBP9, MPRIP, PPP2R3A, POU3F2, QSOX2, IMP3, SLC29A3, RPS25, ST6GALNAC3, FOXO3,
GPRC5C, RAP2A, DPY19L3, MLLT1, H2AJ, FLI1, ZNF397, ABCC4, LRCH2, WDR5, IGSF5, ACVRL1, CLK4, PSMD3, AGBL4, HOXA7, PLD4, P3H3, OSBPL11, BRWD1, HSD11B1, F8, C1QC, RLN1, IER3IP1,
EPB41L4B, EGFR, RAF1, SLC46A3, WDR48, GPR162, FER, CDK19, ARL5C, UBL3, ZC3H11A, FIGN, FNDC9, FERMT2, IAH1, PSMG1, TCERG1, MAT2A, PLA2G4E, KREMEN1, SENP3, CCDC178, SENP2, ATXN7L1, SSB,
FGF17, VPS8, SDCCAG8, CACNA1D, SNAP25, TEX44, AMOTL2, RBM10, RARB, IFT43, HIF3A, PRPF6, CHD8, GJA5, DCLK2, ZCCHC18, OAF, PDGFC, PBX2, SLC22A1, CNR2, TFAP2C, CCAR2, RNF212, SIKE1,
ZNF569, CLIC1, GARRE1, WNT5B, TNNC1, PHC1, FAM110C, OPRK1, KLK5, ACVR2A, TRPM8

Gene set: Paragigantocellular reticular nucleus, lateral part
